multinucleate multiseptate vegetative cell
Schizosaccharomyces pombe, PomBase single-locus phenotype annotations

A cell morphology phenotype observed in the vegetative growth phase of the life cycle in which a cell has two or more nuclei and more than one septum per cell.

Identifier: FYPO:0001252
Synonyms: multinucleate multiseptate cell during vegetative growth
Parent terms: is a multinucleate vegetative cell; is a multiseptate vegetative cell; is a multinucleate multiseptate cell
Child terms with annotated genes: binucleate multiseptate vegetative cell (9); multinucleate multiseptate vegetative cell, septa grouped (11); elongated multinucleate multiseptate cell, single septa between nuclei (39); curved, elongated, multinucleate multiseptate vegetative cell (1); elongated multinucleate multiseptate vegetative cell, irregular septum position (6); viable branched, swollen, elongated, multinucleate, multiseptate vegetative cell (1)

Genes whose perturbation gives this phenotype (12):
- adn3 (transcription factor Adn3): adn3+ (wild_type, Overexpression, microscopy) PMID:23236291
- atf1 (Atf-CREB family transcription factor Atf1): atf1delta (deletion, microscopy) PMID:11460168
- imp2 (F-BAR domain protein Imp2): imp2delta (deletion, microscopy) PMID:34402513
- lsd1 (histone demethylase SWIRM1): lsd1-deltaHMG (partial_amino_acid_deletion, Knockdown, microscopy) PMID:32295063
- lsd2 (histone demethylase SWIRM2): lsd2-deltaC (partial_amino_acid_deletion, Knockdown, microscopy) PMID:32295063
- mob1 (Sid2-Mob1 kinase complex regulatory subunit Mob1): mob1+ (wild_type, Overexpression, microscopy) PMID:10769201
- pkd2 (plasma membrane TRP-like calcium ion channel Pkd2): pkd2deltaC577 (partial_amino_acid_deletion, Not assayed or wild type, microscopy) PMID:37723847
- pmh1 (transcription factor TFIIK complex ubiquitin-protein ligase E3 subunit, Pmh1): pmh1-26 (amino_acid_mutation, Not assayed or wild type, microscopy) PMID:15829570
- rng3 (UCS-domain protein Rng3): rng3+ (wild_type, Knockdown, microscopy) PMID:15504913; rng3+ (wild_type, Overexpression, microscopy) PMID:15504913
- spt20 (SAGA complex subunit Spt20): spt20delta (deletion, microscopy) PMID:25015293
- spt7 (SAGA complex bromodomain subunit Spt7): spt7delta (deletion, microscopy) PMID:25015293
- spt8 (SAGA complex subunit Spt8): spt8delta (deletion, microscopy) PMID:25015293

Further genes annotated to more specific terms (50):
ace2, act1, ain1, bir1, byr4, cdc15, cdc16, cdc4, cdc7, cdc8, cdt1, chs2, ckb1, csc1, erg4, fkh2, grn1, lkh1, mbx1, mcs6, mid1, mkh1, myo1, myo2, myp2,
naa25, nda3, nrm1, orb6, pab1, par1, pck1, plo1, ppb1, pxl1, rgf3, rho1, rng2, rpb7, rst2, scw1, sec10, sec6, sec8, sec9, sep1, sgf73, sid1, ucp3, ulp1
